Organism: Mus musculus
Source: Gene Ontology annotations
Aspect: molecular function
Evidence codes: IDA direct assay; IEA electronic annotation; ISO sequence orthology; ISS sequence or structural similarity

Genes annotated directly (3):
- Kcnj1 (potassium inwardly-rectifying channel, subfamily J, member 1): enables, ISO
- Kcnj11 (potassium inwardly rectifying channel, subfamily J, member 11): enables, IDA PMID:8630239; IEA; ISO
- Kcnj8 (potassium inwardly-rectifying channel, subfamily J, member 8): enables, IEA; ISS; ISO

GO term: ATP-activated inward rectifier potassium channel activity
Enables the transmembrane transfer of a potassium ion by an inwardly-rectifying voltage-gated channel, where the inward rectification is due to a voltage-dependent block of the channel pore by ATP. An inwardly rectifying current-voltage relation is one where at any given driving force the inward flow of K+ ions exceeds the outward flow for the opposite driving force.
Identifier: GO:0015272
Parent terms: is a inward rectifier potassium channel activity
